Organism: Mus musculus
Source: Gene Ontology annotations
Aspect: biological process
Evidence codes: IBA biological aspect of ancestor; IEA electronic annotation; ISO sequence orthology; ISS sequence or structural similarity

Genes annotated directly (3):
- Prkdc (protein kinase, DNA activated, catalytic polypeptide): involved in, ISS; IEA; ISO
- Xrcc5 (X-ray repair complementing 5): involved in, ISS; IEA; ISO
- Abt1 (activator of basal transcription 1): involved in, IBA

GO term: small-subunit processome assembly
The aggregation, arrangement and bonding together of proteins and RNA molecules to form a small-subunit processome.
Identifier: GO:0034462
Synonyms: small subunit processome assembly; SSU processome assembly
Parent terms: is a protein-RNA complex assembly; part of cytosolic small ribosomal subunit assembly
